Organism: Homo sapiens
Source: Rat Genome Database disease ontology annotations
Evidence codes: IAGP association of genotype and phenotype

Genes annotated directly (1):
- TNXB (tenascin XB): IAGP from ClinVar; IAGP from OMIM; IAGP from ClinVar PMID:11642233; 7 more

Disease: Vesicoureteral Reflux 8
Identifier: DOID:9003723
Synonyms: VUR8
Parent terms: is a vesicoureteral reflux
